Organism: Homo sapiens
Source: miEAA, miRTarBase mature

microRNAs (15):
hsa-miR-124-3p hsa-miR-3151-3p hsa-miR-3192-3p hsa-miR-32-5p hsa-miR-335-5p hsa-miR-4753-3p hsa-miR-4762-3p hsa-miR-4768-5p hsa-miR-556-3p hsa-miR-627-3p hsa-miR-6504-3p hsa-miR-6809-3p hsa-miR-6833-3p hsa-miR-92a-3p hsa-miR-92b-3p

microRNA set: KLHL14
